Organism: Homo sapiens
Source: Harmonizome dataset GO Biological Process Annotations
Set type: biological process
Association: gene-biological process associations from curated gene annotations
Measurement: association by literature curation

Genes (261):
ADA, ADAM8, ADAMTS18, ADK, AIF1, AKT1, ALOX12, ANK3, AP3B1, AP3D1, BAD, BCL10, BCL6, BLM, BMP4, BTLA, BTN2A2, C1QTNF1, CAMK4, CARD11, CARMIL2, CASP3, CAV1, CBLB, CCL19,
CCL2, CCL21, CCL5, CCM2L, CCR2, CD1D, CD2, CD209, CD24, CD247, CD274, CD276, CD28, CD300A, CD3D, CD3E, CD3G, CD4, CD44, CD46, CD47, CD5, CD55, CD59, CD74,
CD80, CD83, CD86, CDC42, CEBPB, CLC, CLPTM1, CORO1A, CSK, CTLA4, CTNNB1, CYLD, DHPS, DLG1, DMTN, DNAJA3, DPP4, DTX1, DUSP3, EBI3, EFNB1, EGR3, ERBB2, FADD, FOXJ1,
FOXN1, FOXP3, FYN, GATA3, GLI2, GLI3, GLMN, GPAM, GRAP2, GRB2, HAS2, HES1, HHLA2, HLA-DMB, HLA-DOA, HLA-DPA1, HLA-DPB1, HLA-DQA2, HLA-DQB1, HLA-DQB2, HLA-DRA, HLA-DRB1, HLA-DRB3, HLA-DRB4, HLA-DRB5,
HLA-E, HLA-G, HLX, HSPD1, HSPH1, ICOS, IDO1, IFNA2, IFNB1, IFNG, IFNL1, IGF1, IGF2, IGFBP2, IHH, IKZF1, IL10, IL12A, IL12B, IL12RB1, IL15, IL18, IL1B, IL2, IL20RB,
IL21, IL23A, IL23R, IL27, IL2RA, IL36B, IL36R, IL4, IL4R, IL6, IL6ST, IL7, IL7R, IRF1, IRF4, ITCH, ITGAL, ITPKB, JAK3, LAG3, LAT, LAX1, LCK, LGALS1, LGALS3,
LGALS8, LILRB1, LRRC32, LYN, MALT1, MAP2K1, MAP3K14, MAP3K7, MAP3K8, MAPKAP1, MLST8, MTOR, MYB, NCK1, NCK2, NCKAP1L, NDFIP1, NFKBID, NKAP, NOD2, NRARP, PAG1, PAK1, PAK2, PAK3,
PAWR, PDCD1, PDCD1LG2, PDE5A, PDPK1, PELI1, PIK3CA, PIK3R1, PNP, PRELID1, PRKCA, PRKCD, PRKCQ, PRKCZ, PRKG1, PRNP, PTPN11, PTPN2, PTPN22, PTPN6, PTPRC, PYCARD, RAC1, RAG1, RARA,
RC3H1, RICTOR, RIPK2, RIPK3, RORC, SART1, SASH3, SCGB1A1, SERPINE2, SFTPD, SHH, SIRPG, SIT1, SLC46A2, SOCS5, SOCS6, SOD1, SOX13, SPINK5, SPTA1, SRC, STAT5A, STAT5B, SYK, TESPA1,
TGFB1, TGFBR2, THY1, TIGIT, TIPE2, TMIGD2, TNFRSF13C, TNFRSF14, TNFRSF21, TNFSF11, TNFSF13B, TNFSF14, TNFSF18, TNFSF4, TNFSF9, TRAF2, TRAF6, UBASH3B, VAV1, VCAM1, VNN1, VSIG4, VSIR, VTCN1, XBP1,
XCL1, YES1, ZAP70, ZBTB1, ZBTB16, ZC3H8, ZEB1, ZNF703, ZNHIT1, ZP3, ZP4

Gene set: regulation of homotypic cell-cell adhesion
Any process that modulates the frequency, rate, or extent of homotypic cell-cell adhesion. (Gene Ontology, GO_0034110)
Link: http://amigo.geneontology.org/amigo/term/GO:0034110
